Organism: Homo sapiens
Source: Enrichr library Reactome 2022
Set type: genes taking part in a curated pathway
Resource: https://reactome.org/download-data

Genes (14):
ARSB, BCAN, BGN, CSPG4, CSPG5, DCN, HEXA, HEXB, HYAL3, IDS, IDUA, NCAN, SPAM1, VCAN

Set: CS/DS Degradation R-HSA-2024101
